eye photoreceptor cell fate commitment
Rattus norvegicus, Gene Ontology annotations

The process in which the developmental fate of a cell becomes restricted such that it will develop into an eye photoreceptor cell. A photoreceptor cell is a cell that responds to incident electromagnetic radiation. Different classes of photoreceptor have different spectral sensitivities and express different photosensitive pigments.

Identifier: GO:0042706
Parent terms: is a photoreceptor cell fate commitment; part of eye photoreceptor cell differentiation
Child terms with annotated genes: camera-type eye photoreceptor cell fate commitment (2)
Aspect: biological process
Evidence codes: ISO sequence orthology

Genes annotated directly (1):
- Otx2 (orthodenticle homeobox 2): acts upstream of or within, ISO

Further genes annotated to more specific terms (2):
Casz1, Ihh
